# Thyroid_Mitsutake07_16genes

Organism: Homo sapiens
Source: GeneSigDB
Tissue: Thyroid
Study organism: Human
Platform: affy_U133Plus2
Source paper: PMID 17234707, Table21

TABLE 2. Overlapping genes up-regulated in SP cells

Genes (14):
AKR1C2, CYP2E1, F2RL1, FGF18, FOSL2, HELZ, NCOA7, PRSS1, RP11-399O19.5, RTN4, TCERG1, TM4SF1, TMF1, XRCC5
